Organism: Rattus norvegicus
Source: Gene Ontology annotations
Aspect: biological process
Evidence codes: IBA biological aspect of ancestor; IEA electronic annotation; IMP mutant phenotype; ISO sequence orthology; ISS sequence or structural similarity

Genes annotated directly (8):
- Astn2 (astrotactin 2): acts upstream of or within, ISO
- Commd1 (copper metabolism domain containing 1): involved in, ISO
- Gopc (golgi associated PDZ and coiled-coil motif containing): involved in, IBA; ISO
- Gpm6b (glycoprotein m6b): involved in, ISS; ISO
- Leprot (leptin receptor overlapping transcript): involved in, ISO
- Picalm (phosphatidylinositol binding clathrin assembly protein): involved in, ISO
- Plk2 (polo-like kinase 2): involved in, IMP PMID:20802490
- Tax1bp3 (Tax1 binding protein 3): involved in, ISS; ISO

Genes annotated directly: involved in, IEA; ISO (4):
Actn2 Arf6 Nedd4l Snx33

GO term: negative regulation of protein localization to cell surface
Any process that stops, prevents, or reduces the frequency, rate or extent of protein localization to the cell surface.
Identifier: GO:2000009
Synonyms: negative regulation of protein localisation at cell surface; negative regulation of protein localization at cell surface
Parent terms: is a negative regulation of protein localization; is a regulation of protein localization to cell surface
Regulates: negatively regulates protein localization to cell surface
